Apoptosis regulator, Bcl-2, BH3 motif, conserved site
Homo sapiens, Harmonizome dataset InterPro Predicted Protein Domain Annotations

Link: https://www.ebi.ac.uk/interpro/entry/IPR020728
Set type: protein domain
Association: protein-protein domain associations by sequence similarity to domain signatures
Measurement: association by computational motif search

Genes (8):
- BAK1 (BCL2 antagonist/killer 1)
- BAX (BCL2 associated X, apoptosis regulator)
- BCL2 (BCL2 apoptosis regulator)
- BCL2L1 (BCL2 like 1)
- BID (BH3 interacting domain death agonist)
- BIK (BCL2 interacting killer)
- HRK (harakiri, BCL2 interacting protein)
- MCL1 (MCL1 apoptosis regulator, BCL2 family member)
